Organism: Arabidopsis thaliana
Source: Gene Ontology annotations
Aspect: biological process
Evidence codes: IBA biological aspect of ancestor; IDA direct assay; IEA electronic annotation; IGI genetic interaction; IMP mutant phenotype

Genes annotated directly (10):
- AT4G32272 (Nucleotide/sugar transporter family protein): acts upstream of or within, IMP PMID:30224661
- HEXO3 (beta-hexosaminidase 3): involved in, IMP PMID:21252225; IBA
- ENGase85B (Glycosyl hydrolase family 85): acts upstream of or within, IDA PMID:21796445 | involved in, IBA; IEA
- MNS2 (alpha-mannosidase 2): acts upstream of or within, IGI with MNS1 PMID:19914916; IMP PMID:20023195 | involved in, IEA
- ENGase85A (Glycosyl hydrolase family 85): acts upstream of or within, IDA PMID:21796445 | involved in, IBA; IEA
- CGL1 (alpha-1,3-mannosyl-glycoprotein beta-1,2-N-acetylglucosaminyltransferase): acts upstream of or within, IMP PMID:18768906
- MNS3 (alpha-mannosidase 3): acts upstream of or within, IMP PMID:20023195
- RSW3 (Glycosyl hydrolases family 31 protein): acts upstream of or within, IMP PMID:18972207 | involved in, IBA
- MNS1 (alpha-mannosidase 1): acts upstream of or within, IGI with MNS2 PMID:19914916; IMP PMID:20023195 | involved in, IEA
- HEXO1 (beta-hexosaminidase 1): involved in, IMP PMID:21252225; IBA

Genes annotated directly: involved in, IBA (4):
PSL4, GMII, AT2G42390, HEXO2

GO term: N-glycan processing
The conversion of N-linked glycan (N = nitrogen) structures from the initially transferred oligosaccharide to a mature form, by the actions of glycosidases and glycosyltransferases. The early processing steps are conserved and play roles in glycoprotein folding and trafficking.
Identifier: GO:0006491
Synonyms: N-linked glycoprotein maturation
Parent terms: is a glycoprotein biosynthetic process; part of protein N-linked glycosylation
